Disease: non-syndromic X-linked intellectual disability 9
Species: Danio rerio
Database: Alliance of Genome Resources disease annotations
Description: A non-syndromic X-linked intellectual disability characterized by nonprogressive intellectual disability that has material basis in hemizygous mutation in the FTSJ1 gene on chromosome Xp11.23.
Identifier: DOID:0112034
Synonyms: FTSJ1-RELATED CONDITION; FTSJ1-RELATED DISORDERS; INTELLECTUAL DISABILITY, X-LINKED 9; MRX44; MRX9; XLID9
Parent terms: is a non-syndromic X-linked intellectual disability; is a X-linked recessive disease
Evidence codes: IEA electronic annotation

Associated genes (1):
- ftsj1 (FtsJ RNA 2'-O-methyltransferase 1): implicated via orthology, IEA based on FTSJ1 (Hsa), Ftsj1 (Mmu), Trm7-32 (Dme), Trm7-34 (Dme)
